Disease: cerebellar ataxia type 41
Species: Xenopus laevis
Database: Alliance of Genome Resources disease annotations
Description: An autosomal dominant cerebellar ataxia that has material basis in heterozygous mutation in the TRPC3 gene on chromosome 4q27.
Identifier: DOID:0111744
Synonyms: SCA41; spinocerebellar ataxia 41; SPINOCEREBELLAR ATAXIA TYPE 41; TRPC3-RELATED CONDITION
Parent terms: is a autosomal dominant cerebellar ataxia
Evidence codes: IEA electronic annotation

Associated genes (2):
- trpc3.S (transient receptor potential cation channel, subfamily C, member 3 S homeolog): implicated via orthology, IEA based on TRPC3 (Hsa)
- trpc3.L (transient receptor potential cation channel, subfamily C, member 3 L homeolog): implicated via orthology, IEA based on TRPC3 (Hsa)
